Phenotype: Cerebral atrophy (part 1 of 2)
Species: Homo sapiens
Database: Human Phenotype Ontology gene annotations
Description: Atrophy (wasting, decrease in size of cells or tissue) affecting the cerebrum.
Identifier: HP:0002059
Synonyms: Degeneration of cerebrum
Parent terms: is a Atrophy/Degeneration affecting the cerebrum
Child terms with annotated genes: Cerebral cortical atrophy (350); Diffuse cerebral atrophy (59); Frontotemporal cerebral atrophy (17); Generalized cerebral atrophy/hypoplasia (15)

Genes with this phenotype in their diseases (413):
- AARS1: developmental and epileptic encephalopathy, 29 (OMIM:616339, 3/3); Non-specific early-onset epileptic encephalopathy (ORPHA:442835, occasional)
- ABAT: Gamma-aminobutyric acid transaminase deficiency (ORPHA:2066, frequent)
- ABCD4: methylmalonic acidemia with homocystinuria, type cblJ (OMIM:614857, 1/2)
- ACER3: alkaline ceramidase 3 deficiency (OMIM:617762, 1/1)
- ACTL6B: Non-specific early-onset epileptic encephalopathy (ORPHA:442835, occasional); developmental and epileptic encephalopathy, 76 (OMIM:618468, 3/10)
- ACY1: aminoacylase 1 deficiency (OMIM:609924)
- ADAM22: developmental and epileptic encephalopathy, 61 (OMIM:617933, 1/1)
- ADK: adenosine kinase deficiency (OMIM:614300, 1/2)
- ADNP: Helsmoortel-Van der Aa syndrome (ORPHA:404448, occasional)
- ADPRS: neurodegeneration, childhood-onset, stress-induced, with variable ataxia and seizures (OMIM:618170)
- ADSL: adenylosuccinate lyase deficiency (OMIM:103050, 6/7)
- AFG3L2: optic atrophy 12 (OMIM:618977, 1/1)
- AGA: aspartylglucosaminuria (OMIM:208400)
- AHDC1: AHDC1-related intellectual disability - obstructive sleep apnea - mild dysmorphism syndrome (OMIM:615829, 4/4)
- AIFM1: Leukoencephalopathy-spondyloepimetaphyseal dysplasia syndrome (ORPHA:83629, frequent)
- AIMP2: leukodystrophy, hypomyelinating, 17 (OMIM:618006)
- ALG1: ALG1-CDG (ORPHA:79327, occasional); ALG1-congenital disorder of glycosylation (OMIM:608540)
- ALG11: ALG11-CDG (ORPHA:280071, occasional)
- ALG13: developmental and epileptic encephalopathy, 36 (OMIM:300884, 1/1)
- ALG14: myopathy, epilepsy, and progressive cerebral atrophy (OMIM:619036, 5/5)
- ALG3: ALG3-congenital disorder of glycosylation (OMIM:601110)
- ALG9: ALG9-CDG (ORPHA:79328, occasional); ALG9-congenital disorder of glycosylation (OMIM:608776, 3/3)
- AP1B1: ichthyosiform erythroderma, corneal involvement, and hearing loss (OMIM:242150, 1/2)
- AP3B2: Non-specific early-onset epileptic encephalopathy (ORPHA:442835, occasional); developmental and epileptic encephalopathy, 48 (OMIM:617276, 2/12)
- AP3D1: Hermansky-Pudlak syndrome 10 (OMIM:617050, 1/1)
- APC2: Sotos syndrome (ORPHA:821, occasional)
- ATAD1: hyperekplexia 4 (OMIM:618011, very rare)
- ATG7: spinocerebellar ataxia, autosomal recessive 31 (OMIM:619422, 4/12)
- ATN1 (atrophin 1): congenital hypotonia, epilepsy, developmental delay, and digital anomalies (OMIM:618494)
- ATP11A: leukodystrophy, hypomyelinating, 24 (OMIM:619851, 1/1)
- ATP1A2: developmental and epileptic encephalopathy 98 (OMIM:619605, 1/6); Non-specific early-onset epileptic encephalopathy (ORPHA:442835, occasional)
- ATP1A3: Non-specific early-onset epileptic encephalopathy (ORPHA:442835, occasional)
- ATP6AP2: intellectual developmental disorder, X-linked, syndromic, Hedera type (OMIM:300423, 3/3)
- ATP6V1A: Non-specific early-onset epileptic encephalopathy (ORPHA:442835, occasional); developmental and epileptic encephalopathy 93 (OMIM:618012, 1/4)
- ATRX: alpha-thalassemia/impaired intellectual development syndrome, X-linked (OMIM:301040)
- ATXN7: Spinocerebellar ataxia type 7 (ORPHA:94147, frequent)
- AUH: 3-methylglutaconic aciduria type 1 (OMIM:250950)
- B3GLCT: Peters plus syndrome (OMIM:261540)
- BCAP31: severe motor and intellectual disabilities-sensorineural deafness-dystonia syndrome (OMIM:300475, 1/3)
- BCAS3: Hengel-Maroofian-Schols syndrome (OMIM:619641, 6/13)
- BCS1L: mitochondrial complex III deficiency nuclear type 1 (OMIM:124000)
- BOLA3: Multiple mitochondrial dysfunctions syndrome type 2 (ORPHA:401874, occasional)
- BORCS5: Infantile osteopetrosis with neuroaxonal dysplasia (ORPHA:85179, frequent)
- BORCS8: neurodegeneration, infantile-onset, with optic atrophy and brain abnormalities (OMIM:620987, 5/5)
- BRAF: cardiofaciocutaneous syndrome 1 (OMIM:115150, 1/1)
- BSCL2 (BSCL2 lipid droplet biogenesis associated, seipin): severe neurodegenerative syndrome with lipodystrophy (OMIM:615924); Progressive encephalopathy-severe neurodegeneration-lipodystrophy syndrome (ORPHA:363400, occasional)
- C9orf72: frontotemporal dementia and/or amyotrophic lateral sclerosis 1 (OMIM:105550)
- CACNA1A: Non-specific early-onset epileptic encephalopathy (ORPHA:442835, occasional)
- CACNA1B: Non-specific early-onset epileptic encephalopathy (ORPHA:442835, occasional); neurodevelopmental disorder with seizures and nonepileptic hyperkinetic movements (OMIM:618497, 1/5)
- CACNA2D1: Non-specific early-onset epileptic encephalopathy (ORPHA:442835, occasional)
- CAPRIN1: neurodegeneration, childhood-onset, with cerebellar ataxia and cognitive decline (OMIM:620636, 1/2)
- CARS1: microcephaly, developmental delay, and brittle hair syndrome (OMIM:618891, 1/4)
- CARS2: combined oxidative phosphorylation defect type 27 (OMIM:616672)
- CCDC47: trichohepatoneurodevelopmental syndrome (OMIM:618268, 4/4)
- CDK19: Non-specific early-onset epileptic encephalopathy (ORPHA:442835, occasional); developmental and epileptic encephalopathy, 87 (OMIM:618916, 1/3)
- CELF2: Non-specific early-onset epileptic encephalopathy (ORPHA:442835, occasional)
- CILK1: Cranioectodermal dysplasia 6 (OMIM:621337, 3/5)
- CLCN4 (Cl-/H+ antiporter 4): intellectual disability, X-linked 49 (OMIM:300114, very rare)
- CLN3: neuronal ceroid lipofuscinosis 3 (OMIM:204200)
- CLN6: ceroid lipofuscinosis, neuronal, 6B (Kufs type) (OMIM:204300)
- CLN8: Northern epilepsy (ORPHA:1947, frequent); neuronal ceroid lipofuscinosis 8 (OMIM:600143); neuronal ceroid lipofuscinosis 8 northern epilepsy variant (OMIM:610003)
- CLPB: 3-methylglutaconic aciduria, type VIIB (OMIM:616271, 8/13); 3-methylglutaconic aciduria-neonatal cataract-neurologic involvement-congenital neutropenia syndrome (ORPHA:445038, frequent)
- CLTC: Non-specific early-onset epileptic encephalopathy (ORPHA:442835, occasional)
- CNKSR2: Non-specific early-onset epileptic encephalopathy (ORPHA:442835, occasional)
- CNTNAP1: lethal congenital contracture syndrome 7 (OMIM:616286)
- CNTNAP2: cortical dysplasia-focal epilepsy syndrome (OMIM:610042, 2/36)
- COASY: pontocerebellar hypoplasia, type 12 (OMIM:618266, 1/4)
- COG1: COG1-congenital disorder of glycosylation (OMIM:611209, 1/1)
- COG4: COG4-congenital disorder of glycosylation (OMIM:613489)
- COG5: COG5-congenital disorder of glycosylation (OMIM:613612, 1/7)
- COG6: COG6-congenital disorder of glycosylation (OMIM:614576, 2/10)
- COG7: COG7-congenital disorder of glycosylation (OMIM:608779, 3/3)
- COL18A1: Knobloch syndrome 1 (OMIM:267750, 1/1)
- COLGALT1: brain small vessel disease 3 (OMIM:618360, 1/2)
- COQ4: neonatal encephalomyopathy-cardiomyopathy-respiratory distress syndrome (OMIM:616276, 6/9)
- COQ9: encephalopathy-hypertrophic cardiomyopathy-renal tubular disease syndrome (OMIM:614654, 1/1)
- COX4I1: mitochondrial complex IV deficiency, nuclear type 16 (OMIM:619060, 2/2)
- CPSF3 (cleavage and polyadenylation specific factor 3): neurodevelopmental disorder with microcephaly, hypotonia, nystagmus, and seizures (OMIM:619876, 2/5)
- CRLS1: combined oxidative phosphorylation deficiency 57 (OMIM:620167, 2/4)
- CST3: autosomal dominant adult-onset leukodystrophy without amyloid angiopathy (OMIM:621214, 7/7)
- CTCF: CTCF-related neurodevelopmental disorder (OMIM:615502, 1/25)
- CTDP1: congenital cataracts-facial dysmorphism-neuropathy syndrome (OMIM:604168)
- CTNS: nephropathic cystinosis (OMIM:219800)
- CTSD: neuronal ceroid lipofuscinosis 10 (OMIM:610127, 1/1)
- CYFIP2: Non-specific early-onset epileptic encephalopathy (ORPHA:442835, occasional); developmental and epileptic encephalopathy, 65 (OMIM:618008)
- CYP27A1: cerebrotendinous xanthomatosis (OMIM:213700, 1/1)
- DALRD3 (DALR anticodon binding domain containing 3): Non-specific early-onset epileptic encephalopathy (ORPHA:442835, occasional)
- DARS2: Leukoencephalopathy with brain stem and spinal cord involvement-high lactate syndrome (ORPHA:137898, very rare)
- DDX3X (DEAD-box helicase 3 X-linked): Toriello-Carey syndrome (ORPHA:3338, occasional)
- DEPDC5: Non-specific early-onset epileptic encephalopathy (ORPHA:442835, occasional)
- DGUOK: mitochondrial DNA depletion syndrome 3 (hepatocerebral type) (OMIM:251880)
- DHDDS: Non-specific early-onset epileptic encephalopathy (ORPHA:442835, occasional)
- DHFR: constitutional megaloblastic anemia with severe neurologic disease (OMIM:613839)
- DHX30: neurodevelopmental disorder with severe motor impairment and absent language (OMIM:617804, 4/12)
- DMPK (DM1 protein kinase): myotonic dystrophy type 1 (OMIM:160900)
- DNAJC3: juvenile-onset diabetes mellitus-central and peripheral neurodegeneration syndrome (OMIM:616192, 2/2); Juvenile-onset diabetes mellitus-central and peripheral neurodegeneration syndrome (ORPHA:445062, frequent)
- DNM1: Non-specific early-onset epileptic encephalopathy (ORPHA:442835, occasional)
- DNMT1: Autosomal dominant cerebellar ataxia-deafness-narcolepsy syndrome (ORPHA:314404, occasional); hereditary sensory neuropathy-deafness-dementia syndrome (OMIM:614116)
- DOCK6: Adams-Oliver syndrome 2 (OMIM:614219, occasional)
- DPM1: DPM1-CDG (ORPHA:79322, occasional)
- DPYD: dihydropyrimidine dehydrogenase deficiency (OMIM:274270); Dihydropyrimidine dehydrogenase deficiency (ORPHA:1675, occasional)
- DSE: Ehlers-Danlos syndrome, musculocontractural type 2 (OMIM:615539)
- DTYMK: neurodegeneration, childhood-onset, with progressive microcephaly (OMIM:619847, 3/4)
- DYNC1I2: neurodevelopmental disorder with microcephaly and structural brain anomalies (OMIM:618492)
- EEF1A2 (eukaryotic translation elongation factor 1 alpha 2): Non-specific early-onset epileptic encephalopathy (ORPHA:442835, occasional); autosomal dominant intellectual developmental disorder 38 (OMIM:616393, 2/2)
- EEFSEC: neurodevelopmental disorder with progressive spasticity and brain abnormalities (OMIM:621102, 2/2)
- EIF2AK2: leukoencephalopathy, developmental delay, and episodic neurologic regression syndrome (OMIM:618877)
- EMC1: Global developmental delay-visual anomalies-progressive cerebellar atrophy-truncal hypotonia syndrome (ORPHA:480898, frequent); cerebellar atrophy, visual impairment, and psychomotor retardation; (OMIM:616875, occasional)
- EPG5: neurodevelopmental disorder with parkinsonism or other movement abnormalities (OMIM:621506, 2/7)
- EPRS1: leukodystrophy, hypomyelinating, 15 (OMIM:617951, 4/4)
- ERCC6: De Sanctis-Cacchione syndrome (OMIM:278800, 1/2); Cockayne syndrome type 2 (OMIM:133540)
- ERCC8: Cockayne syndrome type 1 (OMIM:216400, 6/8)
- EXOSC1 (exosome component 1): pontocerebellar hypoplasia, type 1F (OMIM:619304, 1/1)
- EXOSC3 (exosome component 3): pontocerebellar hypoplasia type 1B (OMIM:614678)
- EXOSC9: pontocerebellar hypoplasia, type 1D (OMIM:618065)
- FADD: FADD-related immunodeficiency (OMIM:613759, 3/3); FADD-related immunodeficiency (ORPHA:306550, frequent)
- FAR1: fatty acyl-CoA reductase 1 deficiency (OMIM:616154, 1/3)
- FARS2: combined oxidative phosphorylation defect type 14 (OMIM:614946, 1/1)
- FARSB: Rajab interstitial lung disease with brain calcifications 1 (OMIM:613658)
- FASTKD2: combined oxidative phosphorylation deficiency 44 (OMIM:618855, 1/3)
- FBXL4: mitochondrial DNA depletion syndrome 13 (OMIM:615471, 32/62)
- FBXO28: Non-specific early-onset epileptic encephalopathy (ORPHA:442835, occasional); developmental and epileptic encephalopathy 100 (OMIM:619777, 3/9)
- FDXR: multiple mitochondrial dysfunctions syndrome 9B (OMIM:620887, 4/8)
- FEM1B: neurodevelopmental disorder with behavioral, ear, and skeletal abnormalities (OMIM:621263, 1/4)
- FGF12: Non-specific early-onset epileptic encephalopathy (ORPHA:442835, occasional)
- FGF13: developmental and epileptic encephalopathy, 90 (OMIM:301058)
- FGFR1: Encephalocraniocutaneous lipomatosis (ORPHA:2396, frequent)
- FH: fumaric aciduria (OMIM:606812); Fumaric aciduria (ORPHA:24, frequent)
- FLI1: Jacobsen syndrome (ORPHA:2308, occasional)
- FOXG1: Non-specific early-onset epileptic encephalopathy (ORPHA:442835, occasional)
- FRRS1L: developmental and epileptic encephalopathy, 37 (OMIM:616981)
- FUCA1: fucosidosis (OMIM:230000)
- FZR1: Non-specific early-onset epileptic encephalopathy (ORPHA:442835, occasional)
- GABBR2: Non-specific early-onset epileptic encephalopathy (ORPHA:442835, occasional)
- GABRA1: developmental and epileptic encephalopathy, 19 (OMIM:615744, 1/1)
- GABRA2 (gamma-aminobutyric acid type A receptor subunit alpha2): Non-specific early-onset epileptic encephalopathy (ORPHA:442835, occasional)
- GABRA5 (gamma-aminobutyric acid type A receptor subunit alpha5): Non-specific early-onset epileptic encephalopathy (ORPHA:442835, occasional)
- GABRB2: Non-specific early-onset epileptic encephalopathy (ORPHA:442835, occasional)
- GABRG2: Non-specific early-onset epileptic encephalopathy (ORPHA:442835, occasional)
- GAD1: developmental and epileptic encephalopathy 89 (OMIM:619124, 2/9)
- GBA1: Gaucher disease type II (OMIM:230900)
- GBA2: Autosomal recessive spastic paraplegia type 46 (ORPHA:320391, frequent); hereditary spastic paraplegia 46 (OMIM:614409, 2/2); Autosomal recessive cerebellar ataxia with late-onset spasticity (ORPHA:352641, occasional)
- GCDH: glutaryl-CoA dehydrogenase deficiency (OMIM:231670, 1/7)
- GFM2: Combined oxidative phosphorylation defect type 39 (ORPHA:565624, occasional); combined oxidative phosphorylation deficiency 39 (OMIM:618397, 1/2)
- GJC2: leukodystrophy, hypomyelinating, 2 (OMIM:608804)
- GLB1: GM1 gangliosidosis type 2 (OMIM:230600)
- GLE1: lethal arthrogryposis-anterior horn cell disease syndrome (OMIM:611890, very rare)
- GM2A: GM2 gangliosidosis, AB variant (ORPHA:309246, very frequent); Tay-Sachs disease AB variant (OMIM:272750)
- GNAO1: developmental and epileptic encephalopathy, 17 (OMIM:615473, 2/4); neurodevelopmental disorder with involuntary movements (OMIM:617493, 3/4)
- GOT2: developmental and epileptic encephalopathy, 82 (OMIM:618721, 3/4)
- GRIA2: neurodevelopmental disorder with language impairment and behavioral abnormalities (OMIM:618917, 4/23)
- GRIN1: neurodevelopmental disorder with or without hyperkinetic movements and seizures, autosomal dominant (OMIM:614254, 2/4)
- GRIN2D: Non-specific early-onset epileptic encephalopathy (ORPHA:442835, occasional); developmental and epileptic encephalopathy, 46 (OMIM:617162, very rare)
- GRM7: neurodevelopmental disorder with seizures, hypotonia, and brain imaging abnormalities (OMIM:618922, 8/10)
- HACE1: Spastic paraplegia-severe developmental delay-epilepsy syndrome (ORPHA:464282, occasional); spastic paraplegia-severe developmental delay-epilepsy syndrome (OMIM:616756)
- HCN1: Non-specific early-onset epileptic encephalopathy (ORPHA:442835, occasional)
- HDAC4: neurodevelopmental disorder with central hypotonia and dysmorphic facies (OMIM:619797, 1/6)
- HECW2: neurodevelopmental disorder with hypotonia, seizures, and absent language (OMIM:617268, 1/1)
- HEPACAM: megalencephalic leukoencephalopathy with subcortical cysts 2A (OMIM:613925)
- HEXB: Sandhoff disease, juvenile form (ORPHA:309162, occasional)
- HNF1B: 17q12 microdeletion syndrome (ORPHA:261265, occasional)
- HRAS: Costello syndrome (OMIM:218040)
- HSD17B10: HSD10 disease, infantile type (ORPHA:391428, frequent)
- HTRA2: 3-methylglutaconic aciduria type 8 (OMIM:617248)
- HTT: Huntington disease (ORPHA:399, occasional); Lopes-Maciel-Rodan syndrome (OMIM:617435, 1/1)
- HUWE1: intellectual developmental disorder, X-linked, syndromic, Turner type (OMIM:309590)
- IBA57: Multiple mitochondrial dysfunctions syndrome type 3 (ORPHA:363424, occasional); multiple mitochondrial dysfunctions syndrome 3 (OMIM:615330, 1/1)
- IFIH1: Aicardi-Goutieres syndrome 7 (OMIM:615846, 5/5)
- INTS11: neurodevelopmental disorder with motor and language delay, ocular defects, and brain abnormalities (OMIM:620428, 3/3)
- IRF2BPL: neurodevelopmental disorder with regression, abnormal movements, loss of speech, and seizures (OMIM:618088, 2/7)
- ITPA: developmental and epileptic encephalopathy, 35 (OMIM:616647)
- ITPR1: spinocerebellar ataxia type 29 (OMIM:117360, 1/1)
- JKAMP: neurodevelopmental disorder with seizures and impaired intellectual and language development (OMIM:621533, 3/7)
- KANK1: cerebral palsy, spastic quadriplegic, 2 (OMIM:612900)
- KCNA2: Non-specific early-onset epileptic encephalopathy (ORPHA:442835, occasional)
- KCNB1: Non-specific early-onset epileptic encephalopathy (ORPHA:442835, occasional)
- KCNC2: Non-specific early-onset epileptic encephalopathy (ORPHA:442835, occasional)
- KCNH5: Non-specific early-onset epileptic encephalopathy (ORPHA:442835, occasional); developmental and epileptic encephalopathy 112 (OMIM:620537, 2/15)
- KCNMA1 (potassium calcium-activated channel subfamily M alpha 1): Liang-Wang syndrome (OMIM:618729, 2/9)
- KCNQ2: KCNQ2-related developmental and epileptic encephalopathy (ORPHA:439218, occasional); Epilepsy of infancy with migrating focal seizures (ORPHA:293181, frequent)
- KCNT1: Epilepsy of infancy with migrating focal seizures (ORPHA:293181, frequent)
- KCTD7: progressive myoclonic epilepsy type 3 (OMIM:611726, 2/2); Progressive myoclonic epilepsy type 3 (ORPHA:263516, occasional)
- KIDINS220: spastic paraplegia, intellectual disability, nystagmus, and obesity (OMIM:617296, 2/3)
- KIF1A: intellectual disability, autosomal dominant 9 (OMIM:614255, 6/14)
- KIF1C: Autosomal spastic paraplegia type 58 (ORPHA:397946, very rare); spastic ataxia 2 (OMIM:611302, 1/7)
- KIF26A: cortical dysplasia, complex, with other brain malformations 11 (OMIM:620156, 1/5)
- KIF7 (kinesin family member 7): Multiple epiphyseal dysplasia-macrocephaly-facial dysmorphism syndrome (ORPHA:166024, occasional)
- KRAS: cardiofaciocutaneous syndrome 1 (OMIM:115150, 1/1); Encephalocraniocutaneous lipomatosis (ORPHA:2396, frequent)
- KY: Kyphoscoliosis-lateral tongue atrophy-hereditary spastic paraplegia syndrome (ORPHA:496689)
- LAGE3: Galloway-Mowat syndrome 2, X-linked (OMIM:301006, 1/3)
- LGI1: developmental and epileptic encephalopathy 121 (OMIM:621475, 2/6)
- LHX1: 17q12 microdeletion syndrome (ORPHA:261265, occasional)
- LIAS: lipoic acid synthetase deficiency (OMIM:614462, occasional)
- LONP1: Pyruvate dehydrogenase E1-alpha deficiency (ORPHA:79243, frequent)
- LSM11: Aicardi-Goutieres syndrome 8 (OMIM:619486, 2/2)
- LYRM7: mitochondrial complex III deficiency nuclear type 8 (OMIM:615838, 2/7)
- MAF: Ayme-Gripp syndrome (OMIM:601088, occasional)
- MAP2K1: cardiofaciocutaneous syndrome 1 (OMIM:115150, 1/1)
- MAP2K2: cardiofaciocutaneous syndrome 1 (OMIM:115150, 1/1)
- MAPT: supranuclear palsy, progressive, 1 (OMIM:601104, 1/1)
- MARS2: combined oxidative phosphorylation defect type 25 (OMIM:616430, 1/2)
- MDGA2: Non-specific early-onset epileptic encephalopathy (ORPHA:442835, occasional); developmental and epileptic encephalopathy 122 (OMIM:621608, 2/6)
- MECP2: MECP2-related severe neonatal encephalopathy (ORPHA:209370, occasional)
- MECR: MEPAN syndrome (ORPHA:508093, occasional)
- MED25: congenital cataract-microcephaly-nevus flammeus simplex-severe intellectual disability syndrome (OMIM:616449, 1/5); Basel-Vanagaite-Smirin-Yosef syndrome (ORPHA:464738, occasional)
- MED27: neurodevelopmental disorder with spasticity, cataracts, and cerebellar hypoplasia (OMIM:619286, 4/14)
- MFSD8: neuronal ceroid lipofuscinosis 7 (OMIM:610951)
- MMACHC: Methylmalonic acidemia with homocystinuria, type cblC (ORPHA:79282, occasional)
- MMADHC (metabolism of cobalamin associated D): Homocystinuria-megaloblastic anemia cblD type (OMIM:620952, 1/1)
- MOCS1: sulfite oxidase deficiency due to molybdenum cofactor deficiency type A (OMIM:252150)
- MOCS2: sulfite oxidase deficiency due to molybdenum cofactor deficiency type B1 (OMIM:252160)
- MOGS: MOGS-congenital disorder of glycosylation (OMIM:606056)
- MORC2: developmental delay, impaired growth, dysmorphic facies, and axonal neuropathy (OMIM:619090, 4/21)
- MPDU1: MPDU1-congenital disorder of glycosylation (OMIM:609180)
- MRM2: mitochondrial DNA depletion syndrome 17 (OMIM:618567, 1/1)
- MT-TL1: Hypertrophic cardiomyopathy with kidney anomalies due to mitochondrial DNA mutation (ORPHA:324525, frequent)
- MTR: methylcobalamin deficiency type cblG (OMIM:250940)
- MTRR: methylcobalamin deficiency type cblE (OMIM:236270)
- MVK (mevalonate kinase): mevalonic aciduria (OMIM:610377)
- MYT1L: intellectual developmental disorder, autosomal dominant 39 (OMIM:616521, 1/9)
- NAA10: Ogden syndrome (OMIM:300855, 2/2); Ogden syndrome (ORPHA:276432, frequent)
- NACC1: Severe neurodevelopmental disorder with feeding difficulties-stereotypic hand movement-bilateral cataract (ORPHA:500545, occasional); neurodevelopmental disorder with epilepsy, cataracts, feeding difficulties, and delayed brain myelination (OMIM:617393)
